cilium-dependent cell motility
Bos taurus, Gene Ontology annotations

Cell motility due to the motion of one or more eukaryotic cilia. A eukaryotic cilium is a specialized organelle that consists of a filiform extrusion of the cell surface. Each cilium is bounded by an extrusion of the cytoplasmic (plasma) membrane, and contains a regular longitudinal array of microtubules, anchored basally in a centriole.

Identifier: GO:0060285
Synonyms: cilium cell motility; microtubule-based flagellar cell motility
Parent terms: is a cilium or flagellum-dependent cell motility
Child terms with annotated genes: flagellated sperm motility (119); cilium movement involved in cell motility (126)
Aspect: biological process
Evidence codes: IBA biological aspect of ancestor; IEA electronic annotation; IMP mutant phenotype; ISS sequence or structural similarity

Genes annotated directly (6):
- CCDC39 (coiled-coil domain 39 molecular ruler complex subunit): involved in, ISS; IBA
- DNAAF2 (dynein axonemal assembly factor 2): involved in, ISS; IBA; IEA
- DNAH2 (dynein axonemal heavy chain 2): involved in, IEA
- DRC1 (dynein regulatory complex subunit 1): involved in, IMP PMID:23354437; IBA
- DRC2 (dynein regulatory complex subunit 2): involved in, IBA
- EFHC1 (EF-hand domain containing 1): involved in, IBA

Further genes annotated to more specific terms (124):
- AKAP3 (A-kinase anchoring protein 3)
- AKAP4 (A-kinase anchoring protein 4)
- ARMC12 (armadillo repeat containing 12)
- ARMC2 (armadillo repeat containing 2)
- ASB14 (ankyrin repeat and SOCS box containing 14)
- ATP1A4 (ATPase Na+/K+ transporting subunit alpha 4)
- ATP2B4 (ATPase plasma membrane Ca2+ transporting 4)
- CABS1 (calcium binding protein, spermatid associated 1)
- CATSPER1 (cation channel sperm associated 1)
- CATSPER2 (cation channel sperm associated 2)
- CATSPER3 (cation channel sperm associated 3)
- CATSPER4 (cation channel sperm associated 4)
- CATSPERD (cation channel sperm associated auxiliary subunit delta)
- CATSPERE (catsper channel auxiliary subunit epsilon)
- CATSPERZ (catsper channel auxiliary subunit zeta)
- CCDC146 (coiled-coil domain containing 146)
- CCDC181 (coiled-coil domain containing 181)
- CEP131 (centrosomal protein 131)
- CEP78 (centrosomal protein 78)
- CFAP107 (cilia and flagella associated protein 107)
- CFAP126 (cilia and flagella associated protein 126)
- CFAP141 (cilia and flagella associated protein 141)
- CFAP144 (cilia and flagella associated protein 144)
- CFAP157 (cilia and flagella associated protein 157)
- CFAP161 (cilia and flagella associated protein 161)
- CFAP20 (cilia and flagella associated protein 20)
- CFAP206 (cilia and flagella associated protein 206)
- CFAP210 (cilia and flagella associated protein 210)
- CFAP251 (cilia and flagella associated protein 251)
- CFAP276 (cilia and flagella associated protein 276)
- CFAP43 (cilia and flagella associated protein 43)
- CFAP45 (cilia and flagella associated protein 45)
- CFAP46 (cilia and flagella associated protein 46)
- CFAP52 (cilia and flagella associated protein 52)
- CFAP53 (cilia and flagella associated protein 53)
- CFAP58 (cilia and flagella associated protein 58)
- CFAP61 (cilia and flagella associated protein 61)
- CFAP68 (cilia and flagella associated protein 68)
- CFAP77 (cilia and flagella associated protein 77)
- CFAP90 (cilia and flagella associated protein 90)
- CFAP95 (cilia and flagella associated protein 95)
- CFAP97D1 (CFAP97 domain containing 1)
- CIMIP2A (ciliary microtubule inner protein 2A)
- CIMIP2C (ciliary microtubule inner protein 2C)
- DNAAF11 (dynein axonemal assembly factor 11)
- DNAAF5 (dynein axonemal assembly factor 5)
- DNAAF6 (dynein axonemal assembly factor 6)
- DNAH1 (dynein axonemal heavy chain 1)
- DNAH11 (dynein axonemal heavy chain 11)
- DNAH12 (dynein axonemal heavy chain 12)
- DNAH14 (dynein axonemal heavy chain 14)
- DNAH3 (dynein axonemal heavy chain 3)
- DNAH6 (dynein axonemal heavy chain 6)
- DNAH7 (dynein axonemal heavy chain 7)
- DNAJA1 (DnaJ heat shock protein family (Hsp40) member A1)
- DRC4 (dynein regulatory complex subunit 4)
- DRC7 (dynein regulatory complex subunit 7)
- DRC9 (dynein regulatory complex subunit 9)
- EFCAB6 (EF-hand calcium binding domain 6)
- EFCAB9 (EF-hand calcium binding domain 9)
- EFHB (EF-hand domain family member B)
- EFHC2 (EF-hand domain containing 2)
- ENKUR (enkurin, TRPC channel interacting protein)
- GARIN2 (golgi associated RAB2 interactor family member 2)
- GK2 (glycerol kinase 2)
- HOATZ (HOATZ cilia and flagella associated protein)
- IFT81 (intraflagellar transport 81)
- IQUB (IQ motif and ubiquitin domain containing)
- KLC3 (kinesin light chain 3)
- LRRC23 (leucine rich repeat containing 23)
- LRRC46 (leucine rich repeat containing 46)
- LZTFL1 (leucine zipper transcription factor like 1)
- MEIG1 (meiosis/spermiogenesis associated 1)
- MNS1 (meiosis specific nuclear structural 1)
- NME7 (NME/NM23 family member 7)
- PACRG (parkin coregulated)
- PFN4 (profilin family member 4)
- PIERCE1 (piercer of microtubule wall 1)
- PIERCE2 (piercer of microtubule wall 2)
- PRM3 (protamine 3)
- PRSS55 (serine protease 55)
- RIBC1 (RIB43A domain with coiled-coils 1)
- RIBC2 (RIB43A domain with coiled-coils 2)
- ROPN1 (rhophilin associated tail protein 1)
- ROPN1L (rhophilin associated tail protein 1 like)
- RSPH4A (radial spoke head component 4A)
- RSPH6A (radial spoke head 6 homolog A)
- RSPH9 (radial spoke head component 9)
- SAXO4 (stabilizer of axonemal microtubules 4)
- SEH1L (SEH1 like nucleoporin)
- SEPTIN12 (septin 12)
- SLC22A16 (solute carrier family 22 member 16)
- SLC9B2 (solute carrier family 9 member B2)
- SORD (sorbitol dehydrogenase)
- SPACA9 (sperm acrosome associated 9)
- SPAG8 (sperm associated antigen 8)
- SPEF2 (sperm flagellar 2)
- SPEM1 (spermatid maturation 1)
- SPICE1 (spindle and centriole associated protein 1)
- SPMIP10 (sperm microtubule inner protein 10)
- SPMIP11 (sperm microtubule inner protein 11)
- SPMIP8 (sperm microtubule inner protein 8)
- SPMIP9 (sperm microtubule inner protein 9)
- TCTE1 (t-complex-associated-testis-expressed 1)
- TEKT1 (tektin 1)
- TEKT2 (tektin 2)
- TEKT3 (tektin 3)
- TEKT4 (tektin 4)
- TEKT5 (tektin 5)
- TEKTIP1 (tektin bundle interacting protein 1)
- TEKTL1 (tektin like 1)
- TNP1 (transition protein 1)
- TPGS1 (tubulin polyglutamylase complex subunit 1)
- TSSK4 (testis specific serine kinase 4)
- TSSK6 (testis specific serine kinase 6)
- TTC12 (tetratricopeptide repeat domain 12)
- TTC21A (tetratricopeptide repeat domain 21A)
- TTLL1 (TTL family tubulin polyglutamylase complex subunit L1)
- TTLL8 (tubulin tyrosine ligase like 8)
- TUBA1A (tubulin, alpha 1a)
- TUBB4B (tubulin beta 4B class IVb)
- VDAC3 (voltage dependent anion channel 3)
- YIF1B (Yip1 interacting factor homolog B, membrane trafficking protein)
- ZMYND12 (zinc finger MYND-type containing 12)
